Organism: Homo sapiens
Source: Gene Ontology annotations
Aspect: biological process
Evidence codes: IEA electronic annotation; IMP mutant phenotype; ISS sequence or structural similarity

Genes annotated directly (3):
- DLL4 (delta like canonical Notch ligand 4): involved in, IMP PMID:17728344
- FOXN4 (forkhead box N4): involved in, ISS; IEA
- ASCL1 (achaete-scute family bHLH transcription factor 1): involved in, ISS; IEA

GO term: ventral spinal cord interneuron fate commitment
The process in which the developmental fate of a cell becomes restricted such that it will develop into a ventral spinal cord interneuron. Ventral spinal cord interneurons are cells located in the ventral portion of the spinal cord that transmit signals between sensory and motor neurons and are required for reflexive responses.
Identifier: GO:0060579
Parent terms: is a neuron fate commitment; is a cell fate commitment involved in pattern specification; part of spinal cord dorsal/ventral patterning; part of ventral spinal cord interneuron differentiation
